Cell type: Foxp3+IL-17+ T cell, Undefined, Colorectal Cancer
Species: Homo sapiens
Database: CellMarker 2.0
Papers: Foxp3+IL-17+ T cells promote development of cancer-initiating cells in colorectal cancer. Journal of leukocyte biology 2010 (PMID 20952660)
Tissue: Undefined
Condition: Colorectal Cancer

Marker genes (2):
- IL17A (interleukin 17A): reported as IL-17; experiment (PMID 20952660)
- FOXP3 (forkhead box P3): experiment (PMID 20952660)
